Organism: Danio rerio
Source: Gene Ontology annotations
Aspect: biological process
Evidence codes: ISS sequence or structural similarity

Genes annotated directly (1):
- tcf21 (transcription factor 21): involved in, ISS

GO term: metanephric glomerular capillary formation
The process that gives rise to a metanephric glomerular capillary. This process pertains to the initial formation of a structure from unspecified parts.
Identifier: GO:0072277
Parent terms: is a glomerular capillary formation; part of metanephric glomerulus vasculature morphogenesis
